Organism: Mus musculus
Source: Gene Ontology annotations
Aspect: biological process
Evidence codes: IEA electronic annotation; IMP mutant phenotype; ISO sequence orthology; TAS traceable author statement

Genes annotated directly (7):
- Adcy6 (adenylate cyclase 6): involved in, IMP PMID:20466003
- Avpr2 (arginine vasopressin receptor 2): involved in, ISO; IEA
- Mllt6 (myeloid/lymphoid or mixed-lineage leukemia; translocated to, 6): acts upstream of or within, IMP PMID:21546577
- Nfat5 (nuclear factor of activated T cells 5): acts upstream of, TAS (occurs in kidney inner medulla collecting duct epithelial cell) PMID:24389345
- Oxt (oxytocin): involved in, ISO; IEA
- Slc4a1 (solute carrier family 4 (anion exchanger), member 1): acts upstream of or within, IMP PMID:17409310
- Uts2 (urotensin 2): involved in, ISO; IEA

Genes annotated directly: involved in, ISO (4):
Uts2r, Adrb2, Slc5a2, Adrb1

GO term: negative regulation of urine volume
Any process that decreases the amount of urine excreted from the body over a unit of time.
Identifier: GO:0035811
Synonyms: decrease in urine flow; reduction of urinary volume
Parent terms: is a regulation of urine volume
